# Absent sperm axoneme central pair complex

Organism: Homo sapiens
Source: Human Phenotype Ontology gene annotations

Absence of the central pair of microtubules in the sperm axoneme, thereby forming a 9+0 pattern instead of the normal 9+2 pattern.

Genes with this phenotype in their diseases (7):
- QRICH2 (glutamine rich 2): spermatogenic failure 35 (OMIM:618341, 1/2)
- CFAP91 (cilia and flagella associated protein 91): spermatogenic failure 51 (OMIM:619177, 6/6)
- USP26 (ubiquitin specific peptidase 26): spermatogenic failure, X-linked, 6 (OMIM:301101, 2/2)
- FSIP2 (fibrous sheath interacting protein 2): spermatogenic failure 34 (OMIM:618153, 1/1)
- SPEF2 (sperm flagellar and cilia associated 2): spermatogenic failure 43 (OMIM:618751, 3/3)
- WDR19 (WD repeat domain 19): spermatogenic failure 72 (OMIM:619867, 1/1)
- AK7 (adenylate kinase 7): spermatogenic failure 27 (OMIM:617965, 1/1)

Identifier: HP:0033525
Synonyms: Absent central pair complex (9+0 pattern)
Parent terms: is a Abnormal sperm axoneme morphology
